# Vincristine Action Pathway

Organism: Rattus norvegicus
Source: SMPDB, Enrichment Map gene sets
Note: members projected from human orthologs

Genes (7):
Tp53 Ralbp1 Abcc1 Cdkn1a Abcb1a Abcc3 Abcc10

Identifier: SMP0000437
